Organism: Schizosaccharomyces pombe
Source: Gene Ontology annotations
Aspect: cellular component
Evidence codes: EXP inferred from experiment; IBA biological aspect of ancestor; IDA direct assay

Genes annotated directly (7):
- clc1 (clathrin light chain Clc1): is active in, EXP PMID:23977061
- crn1 (coronin Crn1): is active in, IDA PMID:21620704
- mug33 (protein mug33): is active in, IDA PMID:21652630
- muk1 (guanyl-nucleotide exchange factor Muk1): is active in, IBA
- sip1 (Pof6-interacting protein Sip1 AP-1 accessory protein): is active in, IDA PMID:19243310; IBA
- syp1 (cytoskeletal protein Syp1): is active in, IDA PMID:21885283; IBA
- vps901 (guanine nucleotide exchange factor Vps901): is active in, IBA

Further genes annotated to more specific terms (4):
- aps2 (AP-2 adaptor complex subunit Aps2)
- apl3 (AP-2 adaptor complex subunit Alp3)
- apl1 (AP-2 adaptor complex subunit Apl1)
- apm4 (AP-2 adaptor complex subunit Apm4)

GO term: endocytic vesicle
A membrane-bounded intracellular vesicle formed by invagination of the plasma membrane around an extracellular substance. Endocytic vesicles fuse with early endosomes to deliver the cargo for further sorting.
Identifier: GO:0030139
Synonyms: endocytotic transport vesicle; endocytotic vesicle
Parent terms: is a cytoplasmic vesicle
Child terms with annotated genes: endocytic vesicle membrane (4); clathrin-coated endocytic vesicle (4)
